chr6 60130099 60147903
Sus scrofa, miEAA, miRBase Cluster precursor

microRNAs (2):
ssc-mir-4331-1, ssc-mir-2320
